# ldrC iModulon

Organism: Escherichia coli K-12 MG1655
Source: iModulonDB, dataset precise1k
Method: independent component analysis of an RNA expression compendium
Expression variance explained: 0.14%

Member genes:
- ldrC (b4423): small toxic polypeptide LdrC [Function unknown]

Function: Unknown
Category: Uncharacterized
